Organism: Homo sapiens
Source: Enrichr library ARCHS4 TFs Coexp
Set type: genes whose expression correlates most with the named gene across public RNA-seq samples
Resource: http://amp.pharm.mssm.edu/archs4

Genes (299):
CDCA4P1, THRAP3, FNIP1, RP11-455G16.1, SAMD8, SLC39A10, CLC, RP11-54I5.1, DPY19L2P1, STRN3, ADHFE1, TOR1AIP2, SINHCAF, BAG4, ZNF814, RPL21P32, CABP4, TMTC3, SPATA1, MARCKS, MLLT10, SOX4, ZNF286A, POGLUT1, NPHP3,
SYNC, ZNF451, MIR1915HG, PPP1CB, UBE4A, DCLRE1C, TMEM213, TMEM170A, NXNL2, SET, PIGL, OCLN, SMARCAD1, RP11-453N18.1, DNAJC3, FAM76A, RP4-635E18.9, TASOR, PTBP2, CAPZA1, SERINC5, PGGT1B, SHPRH, ZNF660, TMEM33,
DNAJC13, DYNAP, EFNA5, SLC22A5, C2orf69, OTUD3, PAFAH1B2, MED23, MPHOSPH9, KMT2C, BAZ2B, GPBP1, YWHAQP5, ZNF518B, NEU3, DCUN1D4, EIF2S3, STAG3L2, CNOT8, RRP15, FAM171B, ECD, LARS2, RP11-16E23.4, SAR1B,
IAH1, COPB1, SLC22A25, WTAP, ZNF714, TMEM270, DNAJA2, ZNF284, GALC, MARCHF6, ADNP, RP11-29O13.1, TMEM209, LIN7C, RAP2C, RP11-665C16.1, STXBP4, AL365202.1, TIAL1, SMU1, CBX5, THUMPD1, PCDHGA8, ZDHHC2, PCBD2,
DCUN1D1, RAB33B, EFCAB6, EPS15P1, SOX11, INO80D, SMAD2, CDRT4, ZC3H4, NSUN6, SMN1, LCLAT1, TIA1, TRIM59, RP11-386I23.1, RANBP17, GAN, SGCE, PHIP, ELOVL6, CHRM5, TTLL3, NAA25, REEP3, TSPYL1,
TRAPPC2, INO80C, CRYZL1, ZNF266, PEX11A, ACOXL, EXOSC6, UTP15, SKIDA1, USP3, INTS6, RARS2, RP11-507K13.6, RICTOR, TBL1XR1, SRGAP2C, MAPK1IP1L, C2orf92, TENT5A, ANP32E, NR6A1, ST13P10, RP11-749H20.3, BARD1, EYA3,
ARRDC3, ZNF609, CEP95, RO60, DCP2, CSNK1A1, COA1, ZIC2, RP11-704M14.2, RP11-44F14.1, MGA, RP11-217O12.1, ETNK1, SAR1A, HNRNPH1, IREB2, COX18, RP11-307A17.2, CACUL1, SKIL, PRG2, SUGT1, EIF4EP1, AC022182.2, LSM12,
FAM117B, CBR4, CENPC, CXADR, C18orf54, XRRA1, FUBP1, FAM234B, ZFX, NAA15, IGDCC4, AP000347.2, ZNF430, RBBP4, IQCF3, MMS22L, ANKRD40, PAPOLG, RAD52, MCCC1, EIF4E, WNK3, ESCO1, TBC1D24, USP24,
NUDT3, AC240274.1, LUC7L2, RAP2B, AC006978.6, PPP2R5C, ZNF850, RGPD5, RAB21, CCDC38, SLC25A14, MIER1, MIDEAS, ATAD5, CDK7, CHD7, CARMIL1, THOC1, RP11-428G5.7, SRSF10, GPR22, ARID1B, HSH2D, SRSF6, SRSF3,
OR7D2, BCL10, ZNF486, C6orf62, ZNF566, ADAM28, TTBK2, PPP6R3, CYP46A1, NHSL1, NDE1P2, ZDHHC15, DAAM1, ZCCHC7, ATRX, PDS5B, MRPL42, ZNF292, CASP2, DCAF16, N4BP2, SALL4, AGO1, DNMT3A, PHACTR2,
ZNF121, SLC30A2, PAN3, CNOT9, OR10V3P, RBMS2, SHISA2, CCND2, C9orf43, GTF2IP7, ANKRD10, RNF125, TRA2A, RP11-646I6.3, MORF4L1, RP11-124L9.1, GPR152, CDC42BPA, NFIA, ENOX2, PTEN, AEBP2, GUSBP2, ENAH, CENPE,
ZNF440, RFX8, BCLAF1, KCNV1, OLA1P3, ZNF800, SLC30A7, MDM4, THAP5, POU5F2, TMEM41B, TMEM263, SBNO1, NUP43, UBA6, ZNF195, SF3B1, RP11-153M7.3, WASF2, TLK1, OPN1SW, RFPL3S, MISO1, DPYSL2

Set: ARID2 human tf ARCHS4 coexpression
